microRNA set: GO0001919 regulation of receptor recycling
Species: Homo sapiens
Database: miEAA, miRWalk GO mature

microRNAs (6):
hsa-let-7c-5p, hsa-miR-124-3p, hsa-miR-16-5p, hsa-miR-20a-5p, hsa-miR-221-3p, hsa-miR-7-5p
